# Multipotent stromal cell, Bone marrow, Acute Myeloid Leukemia

Organism: Homo sapiens
Source: CellMarker 2.0
Tissue: Bone marrow
Condition: Acute Myeloid Leukemia

Marker genes (5):
- ENG (endoglin): experiment (PMID 33561425)
- ITGAV (integrin subunit alpha V): reported as CD51; experiment (PMID 33561425)
- MCAM (melanoma cell adhesion molecule): reported as CD146; experiment (PMID 33561425)
- NT5E (5'-nucleotidase ecto): reported as CD73; experiment (PMID 33561425)
- THY1 (Thy-1 cell surface antigen): reported as CD90; experiment (PMID 33561425)

Papers: Endothelium-derived stromal cells contribute to hematopoietic bone marrow niche formation. Cell stem cell 2021 (PMID 33561425)
